19395651-TableS2a
Homo sapiens, Harmonizome dataset GeneSigDB Published Gene Signatures

Study: PMID:19395651
Link: http://genesigdb.org/genesigdb/signaturedetail.jsp?signatureId=19395651-TableS2a
Set type: PubMedID
Association: gene-PubMedID associations by PubMedID of publication reporting gene signature
Measurement: association by data aggregation

Genes (8):
- CDH1 (cadherin 1)
- CLDN7 (claudin 7)
- DSP (desmoplakin)
- EFNA5 (ephrin A5)
- KCNK1 (potassium two pore domain channel subfamily K member 1)
- KRT7 (keratin 7)
- LAD1 (ladinin 1)
- LTBP2 (latent transforming growth factor beta binding protein 2)
